# LCMT1

Organism: Homo sapiens
Source: miEAA, NPInter mature

microRNAs (16):
- hsa-miR-10b-3p
- hsa-miR-1183
- hsa-miR-1255a
- hsa-miR-1255b-5p
- hsa-miR-191-3p
- hsa-miR-20b-3p
- hsa-miR-30c-1-3p
- hsa-miR-3125
- hsa-miR-421
- hsa-miR-4300
- hsa-miR-513c-5p
- hsa-miR-514b-3p
- hsa-miR-574-3p
- hsa-miR-769-3p
- hsa-miR-873-5p
- hsa-miR-920
